Organism: Homo sapiens
Source: ChEA3 tissue library, other lower GI
Content: genes co-expressed with the factor in samples of this tissue

Co-expressed genes (300):
CDKL3, CDSN, RP11-496D1.2, AC004980.10, FNBP1P1, MAGOHB, TIPIN, ZNF724, PIERCE2, SLC9C2, PFDN4, VRK2, FAIM, TDG, NKAPD1, UTP23, SPX, LCMT2, FAM76A, TSLIG2, GPATCH11, KBTBD6, GNRHR2, RGPD3, ATG12,
ARB2A, RP5-1047A19.6, RADX, MED30, ZNF222, TIGD4, CRIPT, LLPH, DCLRE1C, GTF2IP1, C9orf85, LCTL, FRG1KP, CCDC112, LSM8, STMP1, NUDCD2, CDC37L1, DHFR2, FLACC1, RNF214, SMIM10L1, EIF3J, EEF1B2P7, TMEM67,
TM4SF19-DYNLT2B, CTD-2587H24.4, PRR3, CCDC39, ARMC2, LCA5, EXOC1, NFXL1, ZNF568, FMO9P, CBX3, AHI1, ZNF534, ZC2HC1A, RP11-409C19.2, NKAIN2, SINHCAFP1, PUM3, STK32C, MAP1LC3C, DNAAF11, SLCO1A2, RP11-51L5.7, HINT3, SREK1IP1,
AC074141.3, DRC8, LRRC56, BTG4, CHCHD3P3, ZBED11, BCAP31P1, ANKRD20A8P, EAPP, ZC3H8, ANKRA2, DYTN, PPIG, IFT88, CHURC1, IQCK, CEP83, CCDC77, RP11-624J6.2, KIN, EXOSC8, ZNF876P, SANBR, TAF1D, C1orf52,
RNPC3, CTA-963H5.5, DNAL1, PDCD6IPP2, NUFIP1, MTND1P15, ZNF681, RP11-571M6.15, ANKRD49, FSCN1P1, NPHP1, MAP3K19, CNPY1, PCDHA10, MSS51, CEP162, MROH9, DCAF4L1, DEFB4B, CHEK2, ZNF486, RP3-437C15.1, MDH1B, ZCCHC10, IFT25,
BTBD6P1, WDR53, DNAI7, ARHGEF33, LAMTOR3P2, INMT-MINDY4, RBM43, BRICD5, RPGRIP1L, SMNDC1, ZNF302, ZNHIT6, SWSAP1, ZNHIT3, OPRD1, DNM1P46, SUB1, FGF12, KICS2, AC008686.1, KRT8P48, RP11-77K12.1, RP11-766F14.2, CETN3, DYNC1LI1,
TMEM126B, IFT56, HRH4, GPALPP1, RPP30, MYCBP, ARGLU1, EXTL2, RPL12P38, CMC1, KRTAP9-6, HERC2P7, APOOL, GAPDHP62, ZPR1P1, HMGB1, NME5, GPATCH2, MRPL19, GTF2H5, UPF3A, METAP2, RMND1, LRRC34, TRMT10C,
RIOK1, ENKUR, CENPS, CDIN1, DCUN1D5, ZNF425, CHAC2, CFAP36, ASNSD1, ZNF177, NSMCE2, FAM216A, AASDH, TMEM91, AC006116.27, LCA5L, KCNJ2, RP11-87C12.2, BET1, FRMD4B, ACTR8, TIGAR, DTWD2, FRRS1, KRR1,
UPF3B, PPP1R42, RP11-255H23.2, SENP7, SLC2A14, KRT18P51, ALG11, TSGA10, VCF1, RPL23AP7, TOP1, RP11-38O23.4, KIF3A, SLC24A1, DAAM1, CCDC191, ZNF826P, RNASEH1, OTUD6B, PAK1IP1, SKA1, SNRNP27, NACA4P, ARID4B, CLXN,
RP11-32B5.1, CHRNB4, RBM34, MTND2P21, ZNF573, GAR1, TAMM41, DNAJC24, ZSCAN31, MMAA, SNHG33, PCDHB11, FSAF1, SIKE1, SERAC1, LARP7, DZIP1L, RBMX, RNF5P1, EEF1E1, RPL12P35, RPAP3, MORN1, CMC2, MTA3,
LPAR6, PRP4K, MBIP, OTUD4P1, ZC2HC1C, YTHDC1, CABYR, AC069154.4, RP11-691N7.6, PPP2R3C, ZNF582, POMP, IFT81, TMEM267, FKBP3, RPL22, CFAP57, ZNF570, C3orf62, C11orf58, CCDC59, TCEA1, MT-ND4L, APOBEC4, ESF1,
TMA16, CCDC150, CFAP300, SRBD1, C5orf24, FAM133B, LZIC, HDIP1, TRNAU1AP, SSR3, BORCS7, CCDC174, CEP63, RPGR, ENY2, USP44, ZNF257, SLC9B2, SASS6, RP5-837O21.2, PLAC8L1, SLC66A1LP, CRIP1, CRYZL1, AK6

Transcription factor: ZNF599 (zinc finger protein 599)
